mmu-miR-20a-5p (part 2 of 2)
Mus musculus, DIANA-TarBase v9

Targets supported by HITS-CLIP, continued:
Scyl3, Sdad1, Sdccag8, Sde2, Sdhaf1, Sdhaf2, Sdsl, Sec11a, Sec14l2, Sec16b, Sec22a, Sec22c, Sec23ip, Sec24a, Sec24b, Sec31b, Sec61a2, Secisbp2l, Sel1l, Selenbp1, Selenoi, Selenop, Selenos, Sell, Selp,
Sema3a, Sema4b, Sema4c, Sema4d, Sema4f, Sema6a, Sema6d, Sema7a, Senp1, Senp2, Senp5, Senp6, Senp7, Sephs2, Sepsecs, Sept2, Septin10, Septin2, Septin5, Septin6, Septin7, Septin8, Septin9, Serbp1, Serhl,
Serinc5, Serpina10, Serpina12, Serpina1a, Serpina1b, Serpina1c, Serpina1d, Serpina1e, Serpina3g, Serpina3k, Serpina6, Serpinb6b, Serpinc1, Serpind1, Serpine1, Serpine2, Sertad1, Sertad2, Sesn1, Sesn2, Sesn3, Sestd1, Setbp1, Setd1a, Setd2,
Setdb1, Setx, Sf3b5, Sfi1, Sfmbt1, Sfmbt2, Sfxn5, Sgca, Sgcb, Sgcd, Sgcg, Sgk1, Sgk2, Sgk3, Sgms1, Sgms2, Sgpp1, Sgtb, Sh2b3, Sh2d1a, Sh3bgr, Sh3bp2, Sh3bp5, Sh3d19, Sh3gl3,
Sh3kbp1, Sh3rf1, Shank2, Shank3, Shc4, Shcbp1, Shld1, Shoc2, Shprh, Shq1, Shroom3, Shtn1, Siah1a, Siah2, Sidt2, Sigirr, Sik1, Sik2, Sike1, Sipa1l3, Sirpa, Sirt1, Sirt4, Sirt7, Ska2,
Skic3, Skida1, Skp2, Sla, Slain1, Slamf7, Slc10a1, Slc10a3, Slc10a5, Slc10a7, Slc11a1, Slc11a2, Slc12a2, Slc12a6, Slc12a7, Slc15a4, Slc16a1, Slc16a10, Slc16a12, Slc16a2, Slc16a3, Slc17a2, Slc17a5, Slc17a8, Slc18a2,
Slc18b1, Slc19a2, Slc1a2, Slc1a4, Slc1a5, Slc20a2, Slc22a23, Slc23a2, Slc25a10, Slc25a12, Slc25a13, Slc25a15, Slc25a16, Slc25a20, Slc25a22, Slc25a23, Slc25a25, Slc25a26, Slc25a30, Slc25a32, Slc25a33, Slc25a35, Slc25a36, Slc25a37, Slc25a40,
Slc25a42, Slc25a46, Slc25a51, Slc26a2, Slc29a2, Slc29a3, Slc2a12, Slc2a3, Slc2a6, Slc30a1, Slc30a4, Slc30a5, Slc30a6, Slc30a9, Slc31a1, Slc31a2, Slc33a1, Slc35a1, Slc35a3, Slc35a5, Slc35b1, Slc35b3, Slc35c1, Slc35d1, Slc35d2,
Slc35d3, Slc35e2, Slc35f5, Slc35h1, Slc36a1, Slc36a4, Slc37a2, Slc38a1, Slc38a9, Slc39a10, Slc39a14, Slc39a9, Slc3a1, Slc40a1, Slc41a1, Slc41a2, Slc43a2, Slc45a3, Slc45a4, Slc46a3, Slc49a3, Slc49a4, Slc4a1ap, Slc4a7, Slc52a2,
Slc5a3, Slc60a2b, Slc67a2, Slc6a7, Slc6a8, Slc71a2, Slc72a1, Slc7a1, Slc7a2, Slc7a6, Slc8a1, Slc8a2, Slc9a6, Slc9a7, Slc9a8, Slc9a9, Slco1b2, Slco2a1, Slco4a1, Slco5a1, Slf1, Slfn1, Slfn2, Slfn5, Slk,
Slmap, Slx1b, Slx4, Smad1, Smad2, Smad3, Smad5, Smad6, Smad7, Smap2, Smarca2, Smarcad1, Smarcb1, Smarcd1, Smarcd2, Smc5, Smco4, Smcr8, Smg1, Smg6, Smim10l1, Smim10l2a, Smim12, Smim14, Smim15,
Smim7, Smim8, Smoc2, Smox, Smpd1, Smpd2, Smpd4, Smpdl3a, Smpdl3b, Smtn, Smug1, Smurf1, Smurf2, Smyd3, Smyd5, Snai1, Snap23, Snapc1, Snf8, Snn, Snrk, Sntb1, Sntb2, Snx13, Snx14,
Snx16, Snx18, Snx19, Snx25, Snx30, Snx33, Snx7, Soat1, Sobp, Socs1, Socs2, Socs3, Socs4, Socs6, Socs7, Sorbs2, Sorl1, Sort1, Sos1, Sowahb, Sowahc, Sox18, Sox6, Sox9, Sp2,
Sparcl1, Spast, Spata1, Spata13, Spata2, Spdl1, Speg, Spen, Spidr, Spin4, Spindoc, Spire1, Spn, Spopl, Sppl2a, Sppl2b, Spr, Spred1, Spred2, Spring1, Sprtn, Spry1, Spry2, Spryd3, Spryd4,
Spsb1, Sptb, Sptlc2, Sptssa, Spty2d1, Sqor, Srbd1, Srcap, Srd5a3, Srek1, Srek1ip1, Srfbp1, Srgap2, Srgap3, Srgn, Srp54c, Srp9, Srpk1, Srpk2, Srprb, Srxn1, Ss18l1, Ssbp2, Ssh1, Ssh2,
Sspn, Ssx2ip, St3gal1, St3gal4, St3gal6, St6gal1, St6galnac4, St7l, St8sia1, St8sia4, Stab1, Stag1, Stam, Stam2, Stap1, Stap2, Stard13, Stard3nl, Stard5, Stard6, Stard7, Stard9, Stat1, Stat4, Stat5b,
Stbd1, Stc1, Steap2, Steep1, Stil, Stimate, Sting1, Stk10, Stk11ip, Stk17b, Stk26, Stk35, Stk38l, Stk39, Stk4, Stk40, Ston2, Stox2, Strbp, Strip2, Strn, Strn3, Strn4, Stx11, Stx16,
Stx17, Stx3, Stx6, Stx7, Stx8, Stxbp2, Stxbp3, Stxbp5, Styxl2, Sucnr1, Suco, Suds3, Sufu, Sugt1, Sulf1, Suox, Supt20, Supt3, Supt7l, Supv3l1, Susd3, Susd6, Suv39h2, Svil, Swap70,
Swsap1, Swt1, Syce2, Syde2, Syk, Syncrip, Syne1, Syne2, Syne3, Syne4, Synj1, Synj2, Synpo2, Synrg, Sypl1, Sytl2, Syvn1, Szt2, Tab1, Tab3, Tacc1, Tacc2, Tada1, Taf1, Taf12,
Taf13, Taf1d, Taf3, Taf4, Taf4b, Taf5, Taf7, Tanc2, Tank, Taok1, Taok2, Tapt1, Tarbp2, Tars3, Tasor2, Tasp1, Tat, Tatdn2, Tbc1d1, Tbc1d10b, Tbc1d12, Tbc1d14, Tbc1d16, Tbc1d22b, Tbc1d24,
Tbc1d2b, Tbc1d30, Tbc1d31, Tbc1d32, Tbc1d4, Tbc1d5, Tbc1d7, Tbc1d8, Tbc1d8b, Tbc1d9, Tbc1d9b, Tbcb, Tbccd1, Tbcd, Tbce, Tbcel, Tbck, Tbk1, Tbkbp1, Tbl1xr1, Tbp, Tbpl1, Tbrg4, Tbx20, Tbx21,
Tbx3, Tcaf1, Tcaim, Tcea1, Tceanc, Tceanc2, Tcf7, Tcf7l2, Tcn2, Tcp11l2, Tdo2, Tdp2, Tdrkh, Tead1, Tec, Tedc2, Tek, Tenm3, Tenm4, Tent2, Tent4a, Tent4b, Tent5a, Tent5c, Tep1,
Tepsin, Terf1, Terf2ip, Tes, Tes3-ps, Tesmin, Tet1, Tet2, Tex10, Tex2, Tfam, Tfb1m, Tfcp2, Tfdp2, Tfeb, Tfip11, Tfpi, Tfr2, Tfrc, Tgds, Tgfb1i1, Tgfbr1, Tgfbr3, Tgm2, Tgoln1,
Tgs1, Thada, Thap1, Thap11, Thap12, Thap2, Thap4, Thbs4, Themis, Thg1l, Thnsl1, Thoc1, Thoc2, Thoc5, Thoc6, Thop1, Thrb, Thumpd1, Thumpd3, Tia1, Tiam1, Tiam2, Tigar, Tigd2, Tigit,
Timm10b, Timm17b, Timm44, Tiparp, Tirap, Tjp1, Tjp3, Tk2, Tkfc, Tlcd3a, Tlcd4, Tle3, Tlk1, Tln2, Tlnrd1, Tlr13, Tlr3, Tlr4, Tm2d1, Tm4sf1, Tm6sf1, Tmbim1, Tmc6, Tmc7, Tmcc1,
Tmcc3, Tmco1, Tmco6, Tmed5, Tmed7, Tmed8, Tmem101, Tmem102, Tmem106b, Tmem117, Tmem126a, Tmem126b, Tmem127, Tmem129, Tmem131, Tmem131l, Tmem135, Tmem143, Tmem154, Tmem156, Tmem163, Tmem167, Tmem168, Tmem170b, Tmem18,
Tmem181a, Tmem183a, Tmem185b, Tmem186, Tmem209, Tmem214, Tmem219, Tmem230, Tmem243, Tmem248, Tmem263, Tmem268, Tmem37, Tmem38a, Tmem39b, Tmem45a, Tmem47, Tmem50b, Tmem60, Tmem62, Tmem64, Tmem65, Tmem68, Tmem69, Tmem70,
Tmem71, Tmem86a, Tmem87a, Tmem87b, Tmem94, Tmf1, Tmod1, Tmppe, Tmprss13, Tmprss6, Tmt1b, Tmtc2, Tmx3, Tmx4, Tnf, Tnfaip3, Tnfaip8, Tnfaip8l1, Tnfaip8l2, Tnfrsf11a, Tnfrsf13b, Tnfrsf18, Tnfrsf19, Tnfrsf21, Tnfrsf26,
Tnfrsf4, Tnfsf10, Tnfsf11, Tnfsf12, Tnfsf14, Tnfsf8, Tnik, Tnks, Tnni3k, Tnnt1, Tnnt2, Tnnt3, Tnpo1, Tnrc6b, Tnrc6c, Tns1, Tob1, Tob2, Tollip, Tom1l2, Tomm20, Tomm34, Tomm70a, Top2b, Tor4a,
Tox, Tox4, Tpcn1, Tpcn2, Tpd52, Tpp2, Tprkb, Tradd, Traf1, Traf2, Traf3ip2, Traf6, Trak1, Trak2, Tram2, Trappc10, Trappc11, Trappc12, Trappc13, Trappc14, Trappc4, Trappc5, Trappc8, Trat1, Trdmt1,
Trerf1, Trib1, Trib2, Trim16, Trim2, Trim23, Trim24, Trim25, Trim30d, Trim32, Trim34a, Trim36, Trim37, Trim41, Trim54, Trim55, Trim56, Trim63, Trim8, Trio, Trip10, Trip11, Trmt10b, Trmt10c, Trmt11,
Trmt1l, Trmt5, Trmt6, Trp53bp1, Trp53bp2, Trp53inp1, Trp53inp2, Trps1, Trpv2, Trub2, Tsc1, Tsc22d2, Tsc22d3, Tsg101, Tshz1, Tsku, Tsn, Tspan12, Tspan13, Tspan5, Tspan6, Tsr1, Tsr3, Tst, Tstd3,
Ttbk2, Ttc13, Ttc14, Ttc17, Ttc19, Ttc21b, Ttc27, Ttc28, Ttc33, Ttc38, Ttc39b, Ttc4, Ttc7, Ttc8, Tti1, Ttll12, Ttll4, Ttll5, Ttn, Ttpa, Ttpal, Ttr, Tuba4a, Tuba8, Tube1,
Tubgcp5, Tubgcp6, Tuft1, Tulp4, Tusc2, Tusc3, Tut1, Tut4, Tvp23b, Twf2, Txlnb, Txndc11, Txndc16, Txndc9, Tyk2, U2surp, Uba5, Uba6, Uba7, Ubac1, Ubac2, Ubald1, Ubald2, Ubap1, Ubash3a,
Ubc, Ube2a, Ube2d1, Ube2d2a, Ube2d3, Ube2e1, Ube2e2, Ube2f, Ube2g1, Ube2k, Ube2q2, Ube2v2, Ube2w, Ube3a, Ube3c, Ube4a, Ubfd1, Ubl3, Ubl4a, Ubn1, Ubn2, Ubp1, Ubr1, Ubr2, Ubr4,
Ubr7, Ubtd1, Ubxn2b, Ubxn7, Uchl5, Ucp2, Uevld, Ufl1, Ufsp2, Uggt1, Uggt2, Ugt1a1, Ugt1a5, Ugt1a7c, Ugt2a3, Ugt2b1, Ugt2b34, Ugt2b35, Ugt2b36, Ugt2b5, Ugt3a1, Ugt3a2, Ulk2, Umad1, Umps,
Unc119b, Unc13d, Unc45b, Unc50, Unkl, Uox, Upf2, Upp2, Uqcc1, Uqcc4, Uqcc6, Urb1, Urb2, Urgcp, Uri1, Uroc1, Usf3, Usp10, Usp12, Usp13, Usp15, Usp16, Usp18, Usp28, Usp3,
Usp32, Usp33, Usp34, Usp36, Usp37, Usp38, Usp39, Usp40, Usp42, Usp45, Usp46, Usp49, Usp53, Usp54, Usp6nl, Usp9x, Uspl1, Ust, Utp14b, Utp15, Utp18, Utp20, Utp23, Utp25, Utp6,
Utrn, Uty, Vamp1, Vamp2, Vamp8, Vangl1, Vapb, Vav1, Vav2, Vav3, Vcpip1, Vdr, Vezf1, Vezt, Vgll3, Vhl, Vkorc1l1, Vldlr, Vma12, Vma21, Vmn1r66, Vnn1, Vopp1, Vps13b, Vps13c,
Vps13d, Vps18, Vps25, Vps29, Vps33b, Vps35l, Vps37c, Vps4b, Vps50, Vps52, Vps53, Vps54, Vrk1, Vrk3, Vsir, Vtn, Vwa8, Wapl, Wars1, Was, Washc4, Wasl, Wbp4, Wdcp, Wdfy1,
Wdfy2, Wdfy3, Wdfy4, Wdr11, Wdr13, Wdr19, Wdr20, Wdr3, Wdr35, Wdr37, Wdr44, Wdr45, Wdr47, Wdr59, Wdr7, Wdr89, Wee1, Wfdc21, Wfs1, Wipf1, Wipf2, Wiz, Wnk2, Wrn, Wrnip1,
Wtap, Wwc2, Wwp1, Xab2, Xdh, Xiap, Xirp1, Xirp2, Xk, Xkr8, Xpo5, Xpo6, Xpo7, Xrcc2, Xrcc4, Xrn1, Xylb, Xylt2, Yaf2, Yars2, Yeats2, Yes1, Yipf2, Yipf6, Ylpm1,
Ypel2, Ypel4, Ythdc1, Ythdc2, Ythdf2, Ythdf3, Yy1, Zap70, Zbed6, Zbp1, Zbtb1, Zbtb10, Zbtb11, Zbtb12, Zbtb18, Zbtb20, Zbtb21, Zbtb24, Zbtb25, Zbtb26, Zbtb33, Zbtb34, Zbtb35, Zbtb38, Zbtb39,
Zbtb4, Zbtb41, Zbtb43, Zbtb44, Zbtb46, Zbtb47, Zbtb5, Zbtb6, Zbtb7a, Zbtb7b, Zbtb7c, Zbtb9, Zc3h12c, Zc3h12d, Zc3h13, Zc3h4, Zc3h6, Zc3h7a, Zc3h8, Zc3hav1l, Zcchc10, Zcchc14, Zcchc2, Zcchc3, Zcchc4,
Zcchc7, Zcchc8, Zdhhc1, Zdhhc12, Zdhhc13, Zdhhc15, Zdhhc17, Zdhhc2, Zdhhc20, Zdhhc21, Zdhhc3, Zdhhc6, Zdhhc7, Zdhhc8, Zdhhc9, Zeb2, Zer1, Zfand2a, Zfand4, Zfand5, Zfand6, Zfc3h1, Zfhx2, Zfhx3, Zfhx4,
Zfp119a, Zfp120, Zfp141, Zfp143, Zfp148, Zfp157, Zfp160, Zfp189, Zfp213, Zfp217, Zfp236, Zfp24, Zfp248, Zfp251, Zfp26, Zfp263, Zfp266, Zfp273, Zfp275, Zfp277, Zfp280b, Zfp280c, Zfp280d, Zfp281, Zfp282,
Zfp292, Zfp317, Zfp318, Zfp322a, Zfp326, Zfp346, Zfp354c, Zfp36, Zfp362, Zfp367, Zfp369, Zfp384, Zfp385b, Zfp39, Zfp398, Zfp407, Zfp408, Zfp41, Zfp410, Zfp438, Zfp445, Zfp449, Zfp451, Zfp456, Zfp46,
Zfp462, Zfp472, Zfp473, Zfp503, Zfp507, Zfp51, Zfp512, Zfp512b, Zfp513, Zfp516, Zfp518a, Zfp518b, Zfp52, Zfp526, Zfp53, Zfp532, Zfp568, Zfp58, Zfp580, Zfp592, Zfp597, Zfp599, Zfp60, Zfp608, Zfp609,
Zfp62, Zfp622, Zfp638, Zfp639, Zfp641, Zfp644, Zfp646, Zfp65, Zfp652, Zfp654, Zfp655, Zfp677, Zfp687, Zfp689, Zfp69, Zfp697, Zfp703, Zfp704, Zfp707, Zfp708, Zfp710, Zfp712, Zfp715, Zfp729a, Zfp729b,
Zfp738, Zfp748, Zfp760, Zfp763, Zfp770, Zfp775, Zfp777, Zfp800, Zfp810, Zfp827, Zfp831, Zfp865, Zfp866, Zfp87, Zfp871, Zfp874a, Zfp874b, Zfp9, Zfp90, Zfp933, Zfp948, Zfp952, Zfp954, Zfp955b, Zfp961,
Zfx, Zfyve16, Zfyve21, Zfyve9, Zgrf1, Zhx1, Zhx2, Zhx3, Zic1, Zkscan1, Zkscan3, Zkscan8, Zmat3, Zmiz1, Zmpste24, Zmym1, Zmym2, Zmym5, Zmym6, Zng1, Znrd2, Znrf1, Znrf2, Znrf3, Zpr1,
Zranb1, Zrsr1, Zscan12, Zscan22, Zscan26, Zscan29, Zswim3, Zswim4, Zwilch, Zxdc, Zyg11a, Zyg11b, Zzef1, Zzz3

Targets supported by HITS-CLIP, Luciferase Reporter Assay, Other, Western Blot, qPCR, sRNA-Seq (2):
- Stat3 (signal transducer and activator of transcription 3)
- Mapk14 (mitogen-activated protein kinase 14)

Targets supported by HITS-CLIP, Western Blot (1):
- Ulk1 (unc-51 like kinase 1)

Targets supported by HITS-CLIP, Western Blot, sRNA-Seq (1):
- Tgfbr2 (transforming growth factor, beta receptor II)

Targets supported by HITS-CLIP, qCLASH (255):
2510009E07Rik, Aak1, Abi2, Abl2, Acbd5, Ago1, Ago2, Agps, Aldh6a1, Ankhd1, Ankrd13c, Ankrd33b, Ap4b1, Appl2, Arhgap11a, Arid2, Arid4b, Atad2b, Atg16l1, Atg2a, Atp6v0a2, Atp6v0e, Avl9, Bcap29, Bet1l,
Birc6, Bmp2k, Bmpr2, Brms1l, Caml, Camta2, Cbx4, Ccnd1, Ccng2, Cd83, Cdc25a, Cdc73, Cdsn, Cep350, Cep57, Cers6, Clec2i, Cnep1r1, Cry2, D030056L22Rik, Dcaf10, Dcbld2, Dcp1a, Ddhd2, Ddx49,
Dennd1b, Desi2, Dip2a, Dip2b, Dmxl1, Dmxl2, Dock11, Dot1l, Dph2, Dstyk, Dtl, Dusp11, Dusp2, E2f3, Echs1, Eea1, Ehd3, Ep300, Erlin1, Ern1, Fam219b, Farsb, Fbxl14, Fbxl5, Fnbp4,
Foxk2, Gigyf1, Gls, Gm42878, Gmps, Golga4, Gpr137b, Gramd1b, Gsk3b, Hectd1, Hif1an, Hpse, Htt, Ints1, Ints10, Ints13, Ipo4, Irf2bp2, Itpkb, Jmy, Kcmf1, Kdm6a, Kdm6b, Klf9, Kmt2c,
Ldlrap1, Lmtk2, Lrp10, Lrrc47, Lrrc58, Macf1, Map3k5, Mars1, Mars2, Mast4, Mbip, Mcm3ap, Med1, Metap1, Mfsd12, Mgat4a, Mier2, Mindy2, Mlh1, Mnt, Mrpl1, Mrpl13, mt-Co3, Mtf2, Mto1,
Mtor, Mybl1, Mylip, Naa25, Ncbp3, Nelfa, Neo1, Nf1, Ngrn, Nhlrc3, Nom1, Nopchap1, Nsd1, Nubp2, Nufip2, Nup214, Obi1, Oga, Otud4, P2rx4, Pank3, Pcf11, Pcif1, Pcnx1, Pde12,
Pde3b, Pdzd8, Pelp1, Phaf1, Phc3, Picalm, Pigm, Pik3ap1, Pip4k2a, Plk3, Plpbp, Polq, Pon2, Ppp1r15b, Prep, Prmt2ip, Prorsd1, Prpf38a, Prpf40a, Prpf4b, Pten, Rab11b, Rab11fip1, Rab3gap1, Rad51c,
Ranbp6, Rasa2, Rassf5, Rbbp6, Rest, Rev3l, Rexo1, Rictor, Rimoc1, Rpe, Rras2, Rrn3, Samtor, Sass6, Scfd2, Sec16a, Septin11, Setd1b, Sft2d2, Sharpin, Skap2, Skil, Slain2, Slc16a6, Slc25a28,
Slc25a44, Slc30a7, Slc35b4, Slf2, Smg7, Snap29, Snx27, Sos2, Sp4, Spg11, Stim2, Strip1, Tada2b, Taf9b, Tapbpl, Tasor, Tet3, Tle4, Tmem245, Tmem33, Tmem38b, Tnfrsf22, Tnrc6a, Togaram1, Tor1b,
Trim33, Trip13, Trrap, Ttc9c, Tut7, Ube2j1, Ube2o, Ubr3, Uhmk1, Unk, Usp24, Usp25, Usp31, Utp4, Uxs1, Virma, Vps13a, Vps37a, Vps39, Wdr26, Wdr81, Xpr1, Yod1, Zbtb37, Zc2hc1a,
Zfta, Zfyve26, Zmym3, Zmym4, Znfx1

Targets supported by HITS-CLIP, qCLASH, sRNA-Seq (120):
Abhd16a AI837181 Aifm1 Anp32e Atl3 C1qbp Cand1 Casp2 Cbfb Cdkn1b Cltc Crk Csf1 Csnk1a1 Ddx17 Ddx19a Ddx5 Dnajc10 Dtnbp1 Eef1b2 Eef1g Eef2 Eif3a Eif3c Eif3f
Eloa Emc2 Eprs1 Ergic3 Fam120a Fam91a1 Fbxw11 Fbxw8 Frmd4a Fubp1 Gars1 Gosr2 Got2 Gyg1 Hbp1 Hint1 Hjurp Hnrnpu Insig1 Irf9 Josd1 Kdm2a Kpnb1 Lars1 Lpcat3
Lrrc59 Mast2 Mcl1 Mex3c Mki67 Mob1a mt-Co1 mt-Nd2 Mtbp Mtpn Ncaph Ncstn Nedd4 Nudt3 Nup107 Nup54 Nup85 P3h4 Paip1 Parp10 Pgam1 Pkn2 Plpp1 Polr2m Ppp1r11
Ppp1r8 Ppp2r1a Prdx3 Prpf8 Psmd3 Ptbp1 Rack1 Rbm39 Rcc2 Reep3 Rigi Rnf10 Rpl4 Rps27l Setd7 Sf3a3 Sgpl1 Slc3a2 Smap1 Smarcc1 Smchd1 Snw1 Snx3 Snx5 Snx8
Sqstm1 Srebf1 Srsf6 Ssrp1 Stk11 Stt3b Suz12 Tbc1d15 Tef Tm9sf4 Tnks2 Tnpo3 Topbp1 Trpc4ap Txnip Ube4b Ubr5 Vps26a Wnk1 Yipf3

Targets supported by HITS-CLIP, sRNA-Seq (1738):
Pam, Ift20, Midn, Srsf9, Twsg1, Ccng1, Dnm1l, Myh9, Maz, Pbxip1, Ensa, Eif4g2, Brd4, Mapk6, Degs1, Rnf114, Msrb3, Cnot6, Thra, Prdx5, Atxn7l3b, Psma6, Grina, Ggnbp2, Dnajb12,
Rpl9, Tmem119, Cnih1, Txndc17, Fbln2, Amfr, Trpm7, Usp47, Nol7, Cpsf7, Rab5b, Stk38, Kat2a, Slc38a2, Rplp0, Eif3b, Nedd9, Smyd2, Lgals3bp, Ipo9, Txndc5, Plin3, Son, Pygb, Tnrc18,
Fkbp8, Erbin, Evl, Zmynd8, Aqr, Nsd2, Pip5k1a, Nid1, Nup205, Ppp2ca, Ano6, Gabarapl1, Rere, Rps26, Arf1, Eif2b5, Scaf8, Mov10, Srp72, Pla2g4a, Ldhb, Smad4, Tubb4b, Ube2l3, Ahsa1,
Ifrd1, Dab2, Rhoc, Adcy6, Kmt5a, Sec22b, Mcm2, Msln, Tpd52l2, Nsun2, Ppa1, Traf7, Ppp1ca, Sae1, Chd3, Atf4, Mapre2, Phf5a, Ehd2, Pdia3, Ets2, Pfkl, Trim44, Gsn, Bltp2,
Surf1, Poldip3, Galnt1, Ttc3, Slc38a4, Rab2a, Smc4, Parp1, Xtbd1, Suv39h1, Chtf8, Copa, Pdk3, Usp22, Ccnb2, Clic1, Thrap3, Ddx1, Pcmt1, Top2a, Serinc3, Mgat1, Lims1, B4galt1, Fkbp7,
Kctd5, Drosha, Bccip, Kif11, Uqcr10, Mapkap1, Grb2, Grb10, Fasn, Elovl1, Pclaf, Kif1c, Luc7l2, Men1, Oaf, Rtca, Prdx2, Calm2, Kirrel1, Prkd3, Prmt1, Rela, Puf60, Rai14, Emd,
Lrp1, Ugdh, Dhcr24, Spats2, Hnrnph2, Pola1, Gtf2i, Notch2, Rab1b, Bcar1, Gfpt1, Pfkm, Smu1, Uba1, Fblim1, Txn2, Sh3gl1, Nup188, Rab5c, Vps16, Msl3, Grk6, Ak1, Tbc1d20, Arl6ip5,
Filip1l, Slc39a6, Ube2b, Chchd2, Tcf4, Atp6ap1, Ndufc1, Angptl2, Fen1, Jak1, Hnrnpl, Lrig1, Dag1, Cnn2, Pdgfrb, Pacs2, Fkbp1a, Nasp, Rbms2, Eif2ak2, Hs1bp3, Hadha, Sppl3, Wdtc1, Inf2,
Actn1, Caprin1, Nnt, Snx2, Bag1, Cd99l2, Gnpat, Wdr82, Tanc1, Laptm4b, Ctps1, Rpl7l1, Ipo7, Actr1a, Wipi1, Ogn, Vasp, Cers5, Junb, Eid1, Hat1, Apex1, Arf6, Ganab, Tns2,
Lgmn, Cirbp, Txnrd1, Rsl1d1, Psmg2, Uqcrb, Vcan, Ndufa9, Sparc, Timp1, Sav1, Arl8b, Eml4, Slc44a2, Tmsb10, Nucleolin, Ap1m1, Dek, Zyx, Cbx6, Nono, Arf4, Snai2, Osbpl9, Fam32a,
Slc25a11, Ppp1cb, Fgfr1, Prrx1, Hsbp1, Map4k4, H2-K1, Rnf4, Usp5, Cdh11, Prdx1, Rabac1, Slc48a1, Prrc2b, Pef1, Efr3a, Lta4h, Copb2, Itm2c, Eif1b, Pls3, Bcl9l, Mdc1, Tnfrsf1a, Nek9,
Wdr48, Maf1, Cxxc1, Kank2, Oaz2, Tnfaip1, Cdk4, Parp9, Sp1, Srebf2, Psmc1, Cast, Sf3a2, Cdc50a, Hspa4, Cfl1, Gid8, Wdr45b, Prim1, Dctn4, Cxcl12, Stag2, Pkm, Iars1, Rnf19b,
Ttyh3, Calcoco1, Ywhaz, Elovl5, Arhgap10, Ccm2, Dnaja2, Znhit1, Nrp1, Nagk, Myof, Tspan9, Tcf20, Tfg, Marcks, Tns3, Scp2, Snrnp200, Hnrnpul2, Brd1, Lgals1, Get4, Khsrp, Tgif1, Idh3b,
Rab1a, Ap1b1, Cpsf1, Eif3k, R3hdm2, Msh2, Hsd17b12, Pcm1, Pfn1, Srsf10, Fermt2, Abl1, Zfp91, Emc4, F2r, Lrrfip1, Psme1, Lman2, Golph3, Anln, Rac1, Ogdh, Acads, Raly, Jup,
Polr2j, Surf4, Oxct1, Tacc3, Atp5f1c, Ptpn12, Gpt2, Cul4a, Bgn, Idh3g, Cldnd1, Aaas, Mdm2, Ap2b1, Rtraf, Cd44, Gspt1, Cald1, Cbx5, Zfp36l2, Ugp2, Hspg2, Lamc1, Stk24, Fcgrt,
Dcaf8, Vwa5a, Arfgap1, Rbbp4, Reep5, Prkar1a, Tpm1, Ifngr1, Actb, Elp2, Mbnl2, Rab9, Zfp664, Twf1, Dync1i2, Slc35b2, Seh1l, Spcs3, Gna11, Scaf11, Nfix, Cops3, Ccz1, Washc5, Mat2b,
Psma5, Itga5, Tbrg1, Mtfr1, Pex5, Capns1, Prpf38b, Cherp, Vcam1, Ccdc50, Col5a3, Col4a5, Zc3h14, Arnt, Fth1, Mknk2, Ivns1abp, Drap1, Prkaca, Acaa2, Anxa2, Tcf25, Nampt, Gnas, Ugcg,
Smarca5, Polr1d, Eif3l, Cyb5r1, Brd2, Pcbp2, Wbp1l, Fus, Ttyh2, Slc12a4, Mrpl12, Tfdp1, Dhx15, Pnpt1, Gbf1, Cers2, Hmox2, Kdm3b, Srp68, Chmp2b, Ephb3, Ltap1, Chaf1a, Larp1, Tmem259,
Rab12, Ndel1, Cars1, Ctps2, Ptgr3, Nup153, Erp44, Mapk3, Pcbp1, Acat1, Ctsa, Olfml2b, Mt1, H3f3b, Baz1b, Sar1a, Phldb2, Sun2, Rcn1, Kat7, Nde1, Zmat2, Vmp1, Thbs1, Cited2,
Pdcd6ip, Riok3, Dazap2, Rpn1, Usp8, Slc25a24, Plod3, Nfatc3, Pja2, Hspa14, Pxdn, Smc6, Thoc3, Nrep, Lap3, Idh3a, Dtymk, Tpp1, Taf6, Zwint, Canx, Col6a3, Mcm4, Coa3, Plxnb2,
Tra2a, Ncam1, Nans, Fip1l1, Cdk16, Cct6a, Anapc4, Stxbp1, Bub1b, Uqcrc1, Sars1, Kif5b, Asah1, Csnk1d, Nlgn2, Cd82, B230219D22Rik, Lsm14a, Tprg1l, Tmem59, Smarca4, Pdha1, Plrg1, Nfe2l2, Mrpl30,
Ap3b1, Pabpc1, Wdr43, Sec61a1, Pola2, Pdia6, Trim59, Arhgdia, Eny2, Vasn, Cog4, Pdap1, Ecm1, Trafd1, Nrdc, Mprip, Ppp2cb, Yme1l1, Ubap2l, Stt3a, Epb41l2, Pum1, Ubl5, Uhrf2, Hnrnpc,
Cct2, Tk1, Setd5, Qars1, Med6, Ndrg1, Plxna1, Gpat4, Rad21, Eftud2, Spag7, Sucla2, Egr1, Elmo1, Sdhd, Samd1, Dctn1, Fxr1, Lgals8, Xpot, Zfp706, Rrm1, Esyt2, Chd4, Zmynd11,
Ubtf, Naca, Mest, Cope, Xbp1, Kdelr1, Sh3pxd2b, Stip1, Adipor1, Poglut1, Hmga2, Rhob, Kpna6, Ddrgk1, Mtch2, Cd81, Hmgb1, Kars1, Ubxn4, Cox8a, Pitpnb, Htra1, Pml, Cyb5b, Irf1,
Drg2, Psmd6, Topors, Ndufb8, Cyc1, Selenot, Zc3h15, Vps26c, Srsf2, Dock7, Elk3, Eif1ad, Eps15l1, Ifitm3, Mcoln1, Dcaf7, Gnai2, Cdk2, Adss2, Skp1, Anapc1, Csrp2, Rnf181, Ajuba, Actn4,
Ccl7, Ccl2, Ubap2, Fam168b, Prpf6, Ywhah, Tmed9, Pdxdc1, Sin3a, Abcf2, Hmgn3, Zc3h7b, Ybx1, Ddr1, Specc1, Rpl31, Cpsf3, Sdc2, Ppm1g, Gna12, Mapk1, Abcd3, Pink1, Ghitm, Vta1,
Ash2l, Tmem123, Cops8, Ankrd13a, Zfp740, Slc4a2, Ergic1, C1qtnf6, Dnajb11, Iqgap1, Nrbp1, Ppfibp1, Adar, Bzw1, Mtrex, Numa1, Mpv17, Chchd1, Csde1, Lman1, Psen1, Anxa6, Uqcrh, Lpar1, Spcs2,
Tmem164, Ddx56, Rrbp1, Sun1, Uso1, B2m, Dbi, Irak1, Tagln2, Lamp2, Cul4b, Lrrc17, Ak2, Szrd1, Sbno2, Ddx24, Mcrip1, Bax, Ptpra, Phax, Exosc8, Snrpb2, Col1a2, Aplp2, Laptm4a,
Cic, Xaf1, Faf2, Pcgf2, Cpt1a, Cse1l, Syde1, Pnrc1, Ip6k1, Atp8b2, Hnrnpab, Lmo4, Mrpl49, Tmsb4x, Serf2, Tram1, Igf2r, Tax1bp1, Mmp24os1, Scd2, Eef1d, Ptgfrn, Racgap1, Hdac2, Apbb1ip,
Prkag1, Rps5, P3h1, Ier3, Eif2s1, Tor3a, Cd47, Ctnna1, Ogfr, Atp6ap2, Zfp207, Isoc1, Ppp3r1, Nop56, Hgs, Impact, Srsf1, Cdc123, Desi1, Snx17, Cdh2, Tmbim6, Chac1, Dnmt1, Dnajb1,
BC005537, Ccni, Tmem176b, Fndc3b, Ssr1, Retreg3, Sh3bgrl, Chmp1a, Ptma, Tmem106c, Ppp4c, Polr2e, Tmem97, Dnajc14, Adprh, Ddx23, Mak16, Ehd4, Pmf1, Slc6a6, Rnf187, Ipo5, Stat6, Tmem176a, Pfdn1,
Dlst, Strap, Fbxo38, Tmem167b, Top1, Cdc42se1, Rcn2, Alkbh5, Tgfb3, Rfc3, Sec14l1, Ech1, Hnrnpm, Aamp, Pi4kb, Xrn2, Irgm1, Eif4ebp2, Gak, Pcx, Scyl1, Limd2, Ubqln4, Smc3, Pimreg,
Phc2, Wbp11, Marcksl1, Naxe, Bclaf1, Ncapd2, Vps41, Epb41l3, Ahcyl1, Stau1, Parp12, Sec24c, Xrcc6, Micu1, Cops4, Tmpo, Trappc3, Tor1aip2, Sumo1, Atp5f1b, Nid2, Wdr6, Zcchc24, Lima1, Fscn1,
Cox7a2, Sf3b3, Ppt1, Got1, Dynll2, Ywhae, Maoa, Dbn1, Parva, Msh6, Exosc10, Kctd10, Rpl37, Psmd13, Ik, Ilf3, Nptn, Cc2d1b, Pgd, Dhx9, Rtn4, Srp14, Itm2b, Tmem147, Ppp2r5d,
Abce1, Rin2, Itgav, Hmgcl, Aip, Prelid3b, Tomm7, Slc38a10, Slc61a1, Arfgap3, Qsox1, Ly6e, Slc25a5, Sdc4, Rtp4, Lgals3, Golga2, Wdr1, Lasp1, Hnrnpdl, Hsp90b1, Mrpl38, Tsc22d1, Vcl, Cdk11b,
Hmgcs1, Prkci, Usp14, Mcm3, Arl2bp, Acat2, Sfxn3, Cdon, Incenp, Eif4g1, Hdlbp, Trp53, Srpra, Hspa9, Cggbp1, Lamp1, Parp3, Rab6a, Timp3, Ahnak, Adam10, Api5, Kdm1a, Cdc25b, Pitpna,
Dhx40, Ufc1, Cnbp, Txlna, Dnajc7, Klhl22, Add1, Jdp2, Wsb2, Eif4b, Tab2, Tmem184b, Pgrmc2, Map4, Leprot, Spart, Urod, Axl, Hcfc1, Atxn7l3, Ckap2, Fads3, Sec31a, Cyth3, Stx12,
Mmp2, Ezh2, Piezo1, Ei24, Nsfl1c, Mlec, Pcyt2, Rsu1, Psmc2, Eif1a, Ldlr, Pole3, Man2b2, Cotl1, Gdi2, Ppp2r5c, Ifit2, Ap3d1, Hsd17b4, Lmnb1, Tor1a, Fbxo11, Yipf5, Wipi2, Gusb,
Lrrc42, Hdac3, Col5a1, Carm1, Cdc23, Isyna1, Sec61b, Commd3, Imp3, Ube2r2, Rdx, Hspa5, Tceal8, Peg10, Rnf14, Actr1b, Plscr3, Cetn2, Uba2, Fubp3, Tardbp, Sf3b1, Dctn3, Ldha, Kctd20,
Rbm22, Cat, Tmem256, Pnn, Micu2, Tceal9, S100a13, Grsf1, Glud1, Copb1, Chtop, Sec63, Ndufa6, Ephb4, Atp1b3, Atad2, Gpsm2, Ptk2, Rxra, Nsdhl, Zfp106, Cdc42, Snrpd1, Tmed4, Cfdp1,
Ranbp1, Scrib, Actr3, Prdx6, Tln1, Fn1, Clpp, Hbs1l, Wbp2, Atp6v1a, Tcp1, Clic4, Ablim1, Vdac1, Nup88, Atp13a3, Rpa1, Maged1, Lsm4, Llgl1, Rabgap1, Col18a1, Nf2, Ostc, Mrpl10,
Usp7, Zfr, Nxf1, Ppp6r1, Stat2, Net1, Fam53c, Sh3pxd2a, Col3a1, Sigmar1, Ndufs2, Uqcrc2, Ddit4, Lmna, Nckap1, Map7d1, Tkt, Eif3i, Anp32b, Jpt1, Ephx1, Sec23a, Pip5k1c, Dync1h1, Ccar1,
Akt1, Fads1, Scpep1, Lamb1, Gpc1, Pcyox1, Col6a2, Sh3glb1, Rab13, Capn2, Gng12, Eif4enif1, Anapc2, Txndc12, Coro1c, Gbp2, Arhgap29, Myl12a, Acly, Sin3b, Nacc1, Col12a1, Ube3b, Lars2, Rpl23,
Csnk2b, Sec62, Paics, Abracl, Fam216a, Klf3, Polr2b, Ssb, Tbl1x, Mcfd2, Zeb1, 9530068E07Rik, Zswim8, Eif4h, Snd1, Stard4, Smg5, Fam13b, Morf4l2, Ski, Mdh2, Pttg1ip, Tor1aip1, Selenon, Il6st,
Hif1a, Acadvl, Xpnpep1, Hdac7, Tspyl1, Rabggtb, Ss18, Cnot2, Yipf4, Mien1, Ppp1r12a, Ckap5, Ddx39b, Maea, Dap, Rab31, Gxylt2, Prpf19, Rabl6, Plin2, Calr, Eif2a, Mmadhc, Usp4, Smc2,
Trim35, Tubb5, Rad9a, Ndufa10, Tpm3-rs7, Pih1d1, Papola, Dnajc9, Kdm5c, Ldb1, Ano10, Anxa4, Me1, Mat2a, Ythdf1, Azin1, Myo1c, Ddit3, G3bp1, Cmtm3, Pafah1b1, Gmnn, Vbp1, Nipbl, Eif3m,
Drg1, Rab11a, Lamtor4, Pum2, Ssbp3, Fbn1, Cd164, Gnl3, Atxn2l, Nub1, Cdk2ap2, Rsrp1, Timp2, Frg1, Asap1, Qrich1, Brd8, Lamtor1, Txnl1, G6pdx, Naa50, Tars1, Psmd2, Edc4, Mbtps1,
Map3k3, Eif3e, Samhd1, Lhfpl6, Tspo, Sec23b, Coq9, Niban2, Otub1, Ormdl3, Wls, Usf1, Raf1, Flnb, Acta2, Ccna2, Snrpb, Mgrn1, Slbp, Ypel3, Map1lc3a, Id3, Rpa3, Ddr2, Msn,
Phf10, Ier2, Wasf2, P4hb, Alad, Psma2, Arhgap1, Atf1, Capzb, Esd, Ap2a1, Fundc2, Dars1, Wdr33, Rars1, Man2a1, Dhx16, Mgp, Oat, Hnrnpul1, Entr1, Orc6, Dld, Map3k7, Brd3,
Col6a1, Csk, St3gal5, Lrp6, Zranb2, Mthfd2, Bmpr1a, Cyp51, Isg20l2, Rfc1, Lox, Kif20a, Scarb1, Atp5f1d, Ndufs4, Nudcd3, Prnp, Aldh2, Fam162a, Rbfox2, Mcm5, Brix1, Huwe1, P4ha1, Chp1,
Acin1, Lmf2, Kdelr2, Galk1, Hmgcr, Ptp4a2, Etf1, Stk3, Ndufs1, Cetn3, Tex261, Gnl1, Errfi1, Rraga, Klhdc3, Anp32a, Emp1, Pltp, Fam3c, Flna, Idh1, Tpr, Vps35, Spag9, Fxr2,
Fam111a, Gsr, Idh2, Slc37a3, Bmp1, Abcf1, Flot2, Cul1, Map2k1, Ankrd17, Ptgs1, Adipor2, U2af2, Ctsd, Uqcrfs1, Ncor1, Rapgef1, Sulf2, Capza2, Ddx42, Fosl2, Spp1, Vamp3, Slc2a1, Vps11,
Igtp, Ap2a2, App, Nbr1, Nmt1, Cul3, Sf3b2, Nfkb1, Gatad1, Sdcbp, Ankrd11, Pygo2, Tpm4, Abi1, Osbp, Ckap2l, Ndrg3, Emc10, Herpud1, Ssr2, Ubqln2, Rap1gds1, Dnajc13, Vim, Ak3,
Ptpa, Pdlim5, Xpo1, Gtf2f1, Nfkbia, Mtmr3, Atp2a2, Cavin2, Dpy30, Calm1, Atp6v0d1, Rnh1, Socs5, Smc1a, H1f0, Sptbn1, Srsf11, Lgals9, Srrm1, Ppib, Msrb1, Shmt2, Eno3, Tpx2, Slc50a1,
Mmp14, Sfpq, Col4a2, Sec24d, Eif3d, Derl1, Irgm2, Mtmr2, Cops7a, Paip2, Ppp6r3, Nap1l1, M6pr, 4833439L19Rik, Crim1, Rtn3, Sumf1, Ddx3x, Cnot1, Copg1, Cops5, Flnc, Eif1, Palld, Rnf5,
Magoh, Hsp90ab1, Nras, Psmc6, Ssr3, Gsto1, Sptan1, Rap1b, Fam114a1, Adam9, Rbm25, Hadh, Ranbp2, Rhoq, Ice1, Lbh, Calu, Tcf12, Rflnb, Arpc4, Spop, Atp5pf, Hells, Wsb1, Rps3,
Srrt, Pcdhgc3, Aacs, Sdha, Prmt5, Bms1, Rpl37a, Lzts2, Hsd17b10, Cdc42ep3, Rab10, Esyt1, Tdrd7, Anxa5, E2f1, Pik3r2, Zc3hav1, Tm9sf3, Ociad1, Rpa2, Rbms1, Aprt, Nploc4, Psap, Ubqln1,
Eif4ebp1, Trim28, Serpinb6a, Gns, Lix1l, Arpp19, Fstl1, Ngdn, Dync1li2, Arcn1, Tomm22, Dnttip2, Dnm2, Uck2, Uba3, Wwtr1, Wac, Tm9sf2, Hnrnpa2b1, Mtch1, Trap1, Hyou1, Syngr2, Map2k3, Gnb1,
Srf, Ltbr, Gdi1, Hmgb2, Bnip2, Serinc1, Spg21, Ctcf, Nfe2l1, Araf, Gpbp1, Clip3, Slc44a1, Ltbp3, Fkbp9, Cs, Myo9b, Atp5f1a, Synpo, Pcolce, Gnpda1, Bnip3l, Tmod3, Fam107b, Alg10,
Vgll4, Dynlt3, Ube2q1, Klf6, Rtcb, Ikbip, Supt16, Coro1b, Rnase4, Slc25a4, Trip12, Alyref, Naa20, Nr3c1, Itgb1, Babam1, Pitrm1, Poldip2, Mxra7, Igfbp4, Aars1, Rab14, Tm7sf3, Mapre1, Arl6ip1,
Mrps21, Ufd1, Hprt1, Nisch, Myadm, Amot, Sp3, Vars1, Golm1, Actg1, Mrpl20, Scarf2, Rbbp7, Psmd11, Axin1, Lxn, Tsc2, Nucb1, Sbf1, Cnot8, Cox5a, Blmh, Plekho2, mt-Nd5, Vdac2,
Crtc2, Rpn2, Polr2a, Cops2, Ola1, Cdc37, Acot9, Ctsb, Tyms, Litaf, Ndst1, Lrpprc, Atp6v1b2, Mrps6, Psma1, Smarcc2, Ndufb9, Ppp4r1, Sri, Arhgef2, Pacsin2, Upf1, Retreg2, Rnf213, Bcap31,
Lamb2, Ptpn23, Cd34, Supt6, Ccdc80, Mcm7, Tmx1, Rps9, Ptprk, Gtf2e2, Cav1, Atxn10, Ndufc2, Cyb5r3, Ncbp1, Psmb4, Ywhag, Plec, Psme3, Slc43a3, Ctnnb1, Eef1akmt1, Snx9, Col1a1, Fmr1,
Psmb7, Hnrnpk, Cnot12, Aup1, Eif4a2, Mfsd1, Immt, Cct7, Ankrd50, Slc25a17, Rrm2, Eloc, Ect2, Anxa1, Npm1, Cryab, Cdca4, Rab7, Cnn3, Cacfd1, Csnk1e, Gpi1, Dennd5a, Ctdsp2, Tnpo2,
Emc3, Slc7a5, Plk2, Golt1b, Gart, mt-Nd1, Matr3, Usp19, Sdhb, Dstn, Ctbp1, Tubb6, Gja1, Rad23b, Eps8, Ryk, Ywhab, Adamts1, Dazap1, Lonp1, Hp1bp3, Pex19, Ogt, Ankfy1, Dut,
Eif4a1, Serp1, Lrrc41, Rras, Rrp1, Pias2, Prkacb, Tcerg1, Prrc2a, G3bp2, Cwc15, Aco2, Mydgf, Hmox1, Ghr, Rnd3, Fam114a2, Ilf2, Shmt1, Psmd1, Npepps, Cct3, Gnai3, Sat1, Ece1,
Actr2, Mbd2, Fmnl3, Srrm2, Ndufa5, Tbx15, Crkl, Pfdn5, Prc1, Hnrnpa0, Stom, Nrp2, Naa38, Dbf4, Plcg1, Eif5, Etfa, Bag6, Phldb1, Acox1, Olfml3, Vps33a, Ank, Cndp2, Glyr1,
Slc35e1, Inppl1, Ilk, Slc29a1, Rps20, Nfic, Basp1, Mbnl1, Max, Cenpb, Cdkn1a, Ddx6, Myh10, Pdia4, Flii, Nsmf, Fyn, Cdk1, Kif23, Zfp36l1, Snap47, Casp3, Pmp22, Rps24, Pmpca,
Clta, Slc25a39, Zdhhc16, Zfand3, Hk1, Srsf5, Ptprs, Nap1l4, Gorasp2, Ddb1, Tmem109, Pkd2, Nfx1, Ndufv2, Clcn7, Mdh1, Elp5, Cavin1, Ncln, Ptpn11, Hcfc1r1, Serpinh1, Aldoa, Snx4, Aff4,
Fnta, Hexa, Snx12, Gas1, Krtcap2, Dpf2, Csnk1g2, Psma3, Cct8, Tcirg1, Supt5, Ube2m, Rragc

Targets supported by qCLASH (75):
Acad9, Acot6, Actmap, Arf5, Arl2, Arpc2, B630019K06Rik, Brat1, Btf3l4b, C1ql1, Calm3, Camk2n2, Camkmt, Cd69, Chd1l, Cop1, Cox6c, Ctdnep1, Dcps, Ddx54, Dnajc27, E2f4, Fastkd1, Fbxo31, Foxred2,
Gapdh, Git1, Gm11100, Helq, Il17rd, Il9r, Imp4, Iscu, Itpa, Kif2c, Klhl17, Man2a2, Map3k9, Mcmbp, Memo1, Mif, Morf4l1, mt-Nd4, Mtmr14, Mzb1, Nars1, Necap2, Or6c6c, Osbpl5, Pias4,
Polr1b, Polr2i, Pomt2, Pou2af1, Rasip1, Rhbdd2, Rnf167, Rplp1, Rps6, Ruvbl1, Slc22a15, Slc24a3, Slc25a27, Slc35a2, Slc39a1, Sox11, Stx5a, Tap2, Tbc1d17, Tle5, Trim21, Tubb2a, Unc5b, Xpo4, Ywhaq

Targets supported by qPCR (1):
Bmp4
